Organism: Rattus norvegicus
Source: Alliance of Genome Resources disease annotations
Evidence codes: IEA electronic annotation

Associated genes (1):
- Crp (C-reactive protein): marker via orthology, IEA based on CRP (Hsa)

Disease: vestibular neuronitis
A inner ear infectious disease caused by a viral infection which involves inflammation of the vestibular nerve. It usually results as a complication of an upper respiratory infection. This causes sudden and severe vertigo, nausea and vomiting. Auditory symptoms are usually absent.
Identifier: DOID:12683
Synonyms: Acute Peripheral Vestibulopathies; Acute Peripheral Vestibulopathy; Acute Vestibular Neuritis; Epidemic Neurolabyrinthitides; Epidemic Neurolabyrinthitis; Episodic Recurrent Vertigo
Parent terms: is a vestibulocochlear nerve disease; is a viral infectious disease
